OMIM Gene-Disease Associations
Organism: Homo sapiens
Source: Harmonizome
Disease- or phenotype-causing gene mutations for heritable human diseases or phenotypes curated from biomedical publications

## ?hyperphosphatasia with mental retardation syndrome 5
Genes: PIGW

## spondyloepiphyseal dysplasia with congenital joint dislocations
A spondyloepimetaphyseal dysplasia that is characterized by short stature of prenatal onset, joint dislocations (knees, hips, radial heads), club feet, and limitation of range of motion that can involve all large joints. (Human Disease Ontology, DOID_0050813)
Genes: CHST3

## mandibular hypoplasia, deafness, progeroid features, and lipodystrophy syndrome
Genes: POLD1

## aphasia, primary progressive
Genes: GRN

## leukoencephalopathy with dystonia and motor neuropathy
Genes: SCP2

## deafness, autosomal recessive 93
Genes: CABP2

## {hemolytic uremic syndrome, atypical, susceptibility to, 3}
Genes: CFI

## hirschsprung disease, cardiac defects, and autonomic dysfunction
Genes: ECE1

## mental retardation, autosomal recessive 23
Genes: MRT23

## ?microtia, hearing impairment, and cleft palate (ar)
Genes: HOXA2

## parietal foramina with cleidocranial dysplasia
Genes: MSX2

## mental retardation, autosomal dominant 1
Genes: MBD5

## {accelerated tumor formation, susceptibility to}
Genes: MDM2

## leber congenital amaurosis 14
Genes: LRAT

## immunodeficiency due to ficolin 3 deficiency
Genes: FCN3

## {colorectal cancer, susceptibility to, 10}
Genes: POLD1

## waisman parkinsonism-mental retardation syndrome
Genes: RAB39B

## alpha-2-plasmin inhibitor deficiency
Genes: SERPINF2

## [analgesia from kappa-opioid receptor agonist, female-specific]
Genes: MC1R

## tumoral calcinosis, familial, normophosphatemic
Genes: SAMD9

## pyruvate dehydrogenase lipoic acid synthetase deficiency
Genes: LIAS

## cardiomyopathy, dilated, 1g
Genes: TTN

## leukodystrophy, hypomyelinating, 7, with or without oligodontia and/or hypogonadotropic hypogonadism
Genes: POLR3A

## noonan syndrome 4
Genes: SOS1

## {prostate cancer, somatic}
Genes: PTEN

## congenital disorder of glycosylation, type in
Genes: RFT1

## {breast-ovarian cancer, familial, 1}
Genes: BRCA1

## mitochondrial phosphate carrier deficiency
Genes: SLC25A3

## {diabetes mellitus, insulin-dependent, 23}
Genes: IDDM23

## glaucoma 3a, primary open angle, congenital, juvenile, or adult onset
Genes: CYP1B1

